# decreased catalytic activity

Organism: Schizosaccharomyces pombe
Source: PomBase single-locus phenotype annotations
Further genes annotated only to more specific terms: 306

A molecular function phenotype in which the observed rate of a specified catalytic activity is decreased.

Genes whose perturbation gives this phenotype (4):
- cdc17 (ATP-dependent DNA replication ligase Cdc17): cdc17-K42 (amino_acid_mutation, Not assayed or wild type, Enzyme assay data) PMID:469945; cdc17-K42 (amino_acid_mutation, Not assayed or wild type, Enzyme assay data) PMID:597860
- gbs1 (glucosidase II beta subunit Gbs1): gbs1-W432A (amino_acid_mutation, Not assayed or wild type, Enzyme assay data) PMID:23609449; gbs1-W432F (amino_acid_mutation, Not assayed or wild type, Enzyme assay data) PMID:23609449
- nic1 (plasma membrane NiCoT heavy metal ion transmembrane transporter Nic1): nic1-1 (disruption, Not assayed or wild type, Enzyme assay data) PMID:10748059
- cho1 (phosphatidyl-N-dimethylethanolamine N-methyltransferase): cho1- (unknown, Not assayed or wild type, Enzyme assay data) PMID:1324908

Identifier: FYPO:0000663
Synonyms: reduced catalytic activity
Parent terms: is a abnormal catalytic activity
Child terms with annotated genes: decreased peptidase activity (11); decreased DNA-1,N6-ethenoadenine N-glycosylase activity (1); decreased DNA-7-methylguanine glycosylase activity (1); decreased glutathione gamma-glutamylcysteinyltransferase activity (1); decreased glycerol dehydrogenase activity (2); abnormal chromosome morphology during vegetative growth (31); decreased pyruvate dehydrogenase activity (1); decreased glutamate dehydrogenase (NADP+) activity (4); decreased thiamine diphosphokinase activity (1); decreased acid phosphatase activity (26); decreased glucosyltransferase activity (2); decreased glutathione-disulfide reductase activity (1); decreased ATPase activity (10); decreased CDP-diacylglycerol-serine O-phosphatidyltransferase activity (1); decreased palmitoyl-CoA ligase activity (1); decreased oleoyl-CoA ligase activity (1); decreased myristoyl-CoA ligase activity (2); decreased protein kinase activity (82); decreased sulfide:quinone oxidoreductase activity (1); decreased guanosine-diphosphatase activity (1); decreased GTPase activity (5); decreased homocitrate synthase activity (2); decreased protein phosphatase activity (6); decreased tRNA methyltransferase activity (3); decreased adenylyl cyclase activity (1); decreased proton-transporting ATP synthase activity, rotational mechanism (2); decreased cytochrome-c oxidase activity (6); decreased ubiquinol-cytochrome-c reductase activity (3); decreased DNA topoisomerase II activity (1); decreased nucleoside diphosphate kinase activity (1); decreased aconitate hydratase activity (6); decreased DNA topoisomerase type I activity (1); decreased endodeoxyribonuclease activity (2); decreased 1,3-beta-D-glucan synthase activity (11); decreased glutamate-ammonia ligase activity (1); decreased DNA 5'-adenosine monophosphate hydrolase activity (1); decreased malate dehydrogenase (decarboxylating) (NAD+) activity (1); decreased peptide-serine-N-acetyltransferase activity (2); decreased methylenetetrahydrofolate reductase (NADPH) activity (2); decreased cysteine synthase activity (2); decreased tRNA (guanine(9)-N(1))-methyltransferase activity (1); decreased 6,7-dimethyl-8-ribityllumazine synthase activity (1); decreased glutamate-cysteine ligase activity (1); decreased poly(U) polymerase activity (1); decreased primary amine oxidase activity (4); decreased phosphodiesterase I activity (1); decreased NADH dehydrogenase (ubiquinone) activity (1); decreased catalase activity (2); decreased glyoxalase III activity (1); decreased ornithine carbamoyltransferase activity (2); decreased arsenate reductase activity (2); decreased dehydrodolichyl diphosphate synthase activity (1); decreased urease activity (1); decreased histone deacetylase activity (3); decreased bis(5'-adenosyl)-hexaphosphatase activity (1); decreased alcohol dehydrogenase activity (2); decreased crossover junction endodeoxyribonuclease activity (1); decreased 5'-3' DNA helicase activity (1); decreased ribonuclease activity (5); decreased RNA polymerase II carboxy-terminal domain kinase activity (3)
